# UC-112

Organism: Homo sapiens
Source: Probes & Drugs

Targets (4):
- MITF (melanocyte inducing transcription factor): cellular pActivity 5.21
- L3MBTL1 (L3MBTL histone methyl-lysine binding protein 1): biochemical pActivity 4.55
- TGR: biochemical pActivity 4.65
- KDM4E (lysine demethylase 4E): biochemical pActivity 5.3
